Organism: Caenorhabditis elegans
Source: WormBase anatomy annotations

Genes expressed here (5):
- ceh-13 (Homeobox protein ceh-13): WBPaper00002941; WBPaper00003508
- egl-18 (Putative transcription factor egl-18): WBPaper00004833
- elt-6 (Transcription factor elt-6): WBPaper00004833
- hcp-3 (Histone H3-like centromeric protein hcp-3): uncertain, WBPaper00005281
- nhr-2 (Nuclear hormone receptor family member nhr-2): WBPaper00040986 | uncertain, WBPaper00002779

Genes expressed here: WBPaper00040986 (16):
- aptf-4 (Transcription factor aptf-4)
- B0310.2 (C2H2-type domain-containing protein;Putative zinc finger protein B0310.2)
- egl-27 (Egg-laying defective protein 27;GATA-type domain-containing protein)
- F38C2.7 (C3H1-type domain-containing protein)
- glp-1 (glp-1/Notch intracellular domain)
- his-72 (Histone H3.3 type 2)
- hmg-11 (HMG)
- hnd-1 (Hand transcription factor 1)
- hsp-3 (Heat shock 70 kDa protein C)
- lsy-27 (Zinc finger protein lsy-27)
- sdz-28 (BTB domain-containing protein)
- sea-1 (T-box transcription factor 18)
- tbx-11 (Putative T-box protein 11)
- tbx-37 (T-box protein 37)
- tbx-38 (T-box protein 38)
- tbx-8 (T-box transcription factor tbx-8)

Structure: ABarppa
embryonic cell
Identifier: WBbt:0006250
Parent terms: is a embryonic cell
